Organism: Xenopus tropicalis
Source: Gene Ontology annotations
Aspect: biological process
Evidence codes: IBA biological aspect of ancestor

Genes annotated directly (1):
- cd151 (CD151 molecule (Raph blood group)): involved in, IBA

GO term: thiosulfate transport
The directed movement of thiosulfate into, out of or within a cell, or between cells, by means of some agent such as a transporter or pore.
Identifier: GO:0015709
Synonyms: thiosulphate transport
Parent terms: is a inorganic anion transport; is a sulfur compound transport
